Gene set: GOBP_SEROTONIN_RECEPTOR_SIGNALING_PATHWAY
Species: Mus musculus
Database: MSigDB 2026.2.Mm, GO biological process
Description: serotonin receptor signaling pathway
Exact source: GO:0007210

Members (13):
Htr2a, Gper1, Htr2c, Htr6, Htr2b, Htr4, Slc6a4, Htr3a, Htr1a, Adcy6, Gnas, Htr3b, Htr7
